WP_IL_1_SIGNALING_PATHWAY
Mus musculus, MSigDB 2026.2.Mm, WikiPathways

IL 1 signaling pathway

Exact source: WP37

Members (37):
Akt1, Capn1, Capns1, Casp1, Chuk, Elp1, Il1a, Il1b, Il1r1, Il1r2, Il1rap, Il1rn, Irak1, Irak2, Irak3, Irak4, Map2k1, Map3k14, Map3k7, Mapk1, Mapk3, Mapk8, Myd88, Nfkb1, Nfkbia,
Nfkbib, Peli1, Plcg1, Prkcz, Ptpn11, Rela, Sirpa, Sqstm1, Tab1, Tab2, Tollip, Traf6
